Organism: Mus musculus
Source: CellMarker 2.0
Tissue: Kidney
Condition: normal

Marker genes (2):
- Cxcr6 (C-X-C motif chemokine receptor 6): experiment (PMID 34813503)
- Ifng (interferon gamma): experiment (PMID 34813503)

Cell type: Effector memory T cell, Kidney
Cell Ontology: CL:0000813
Papers: CD153/CD30 signaling promotes age-dependent tertiary lymphoid tissue expansion and kidney injury. The Journal of clinical investigation 2021 (PMID 34813503)
